Organism: Drosophila melanogaster
Source: Alliance of Genome Resources curated wild-type expression

Genes expressed here (5):
- Ac76E (Adenylyl cyclase 76E): (third instar larval stage, RNA in situ) PMID:19651894
- Cyp28d1 (Cytochrome P450 28d1): (third instar larval stage, RNA in situ) PMID:19289821
- for (foraging): (third instar larval stage, in situ reporter) PMID:30303018
- Lkr (Leucokinin receptor): (third instar larval stage, in situ reporter) PMID:30457986
- NAAT1 (Nutrient Amino Acid Transporter 1): (third instar larval stage, RNA in situ) PMID:18718864

Structure: embryonic/larval ureter
Proximal segment connecting a pair of Malpighian tubules to the alimentary canal in the embryo/larva. The ureter is surrounded by longitudinal and circular muscles.
Identifier: FBbt:00001903
Synonyms: larval ureter
Parent terms: is a embryonic/larval Malpighian tubule segment; is a ureter
